Nuclear import of Rev protein
Homo sapiens, Harmonizome dataset Reactome Pathways

Link: http://www.reactome.org/PathwayBrowser/#/R-HSA-180746
Set type: pathway
Association: protein-pathway associations from curated pathways
Measurement: association by literature curation

Genes (31):
- NUP88 (nucleoporin 88)
- NUP50 (nucleoporin 50)
- SEH1L (SEH1 like nucleoporin)
- RAE1 (ribonucleic acid export 1)
- NUP62 (nucleoporin 62)
- RANBP2 (RAN binding protein 2)
- NUP43 (nucleoporin 43)
- TPR (translocated promoter region, nuclear basket protein)
- NUP160 (nucleoporin 160)
- NUP205 (nucleoporin 205)
- NUP35 (nucleoporin 35)
- NUP54 (nucleoporin 54)
- NUP133 (nucleoporin 133)
- NUP37 (nucleoporin 37)
- NUP153 (nucleoporin 153)
- KPNB1 (karyopherin subunit beta 1)
- NUP188 (nucleoporin 188)
- NUP42 (nucleoporin 42)
- NUP214 (nucleoporin 214)
- RAN (RAN, member RAS oncogene family)
- NUP210 (nucleoporin 210)
- NPM1 (nucleophosmin 1)
- NUP107 (nucleoporin 107)
- NUP98 (nucleoporin 98 and 96 precursor)
- NUP58 (nucleoporin 58)
- NUP155 (nucleoporin 155)
- RCC1 (regulator of chromosome condensation 1)
- NUP93 (nucleoporin 93)
- NUP85 (nucleoporin 85)
- POM121 (POM121 transmembrane nucleoporin)
- AAAS (aladin WD repeat nucleoporin)
